mitochondrial nucleoid
Danio rerio, Gene Ontology annotations

The region of a mitochondrion to which the DNA is confined.

Identifier: GO:0042645
Parent terms: is a nucleoid; is a intracellular membraneless organelle; part of mitochondrial matrix
Aspect: cellular component
Evidence codes: IBA biological aspect of ancestor; IEA electronic annotation; ISS sequence or structural similarity

Genes annotated directly (3):
- uqcc2 (ubiquinol-cytochrome c reductase complex assembly factor 2): located in, ISS; IEA
- ssbp1 (single-stranded DNA binding protein 1): is active in, IBA | located in, IEA
- tefm (transcription elongation factor, mitochondrial): is active in, IBA | located in, ISS; IEA

Genes annotated directly: located in, IEA (7):
polg, clpxa, twnk, supv3l1, dhx30, clpxb, elac2
